# LATS1 (large tumor suppressor kinase 1)

Organism: Homo sapiens
Source: KEA3, PTMsigDB library
Content: substrates from PTMsigDB

Substrates (6):
CDC26, INCENP, KIF23, LATS1, RAF1, YAP1
